Organism: Homo sapiens
Source: Enrichr library DisGeNET
Set type: genes associated with a disease
Resource: https://www.disgenet.org

Genes (22):
- APOA1-AS (APOA1 antisense RNA)
- APOA4 (apolipoprotein A4)
- BUD13 (BUD13 spliceosome associated protein)
- CARMIL1 (capping protein regulator and myosin 1 linker 1)
- CLDN10 (claudin 10)
- CLDN10-AS1 (CLDN10 antisense RNA 1)
- DHX38 (DEAH-box helicase 38)
- EPS8 (EGFR pathway substrate 8, signaling adaptor)
- HFE (homeostatic iron regulator)
- PAFAH1B2 (platelet activating factor acetylhydrolase 1b catalytic subunit 2)
- PCSK7 (proprotein convertase subtilisin/kexin type 7)
- PMS1 (PMS1 homolog 1, mismatch repair system component)
- SIDT2 (SID1 transmembrane family member 2)
- SIK3 (SIK family kinase 3)
- SLC17A1 (solute carrier family 17 member 1)
- SRPRB (SRP receptor subunit beta)
- TAGLN (transgelin)
- TEX14 (testis expressed 14, intercellular bridge forming factor)
- TF (transferrin)
- TMPRSS6 (transmembrane serine protease 6)
- TXNL4B (thioredoxin like 4B)
- ZPR1 (ZPR1 zinc finger)

Gene set: Ferritin measurement
